# SIN3A

Organism: Homo sapiens
Source: Harmonizome dataset NURSA Protein-Protein Interactions
Set type: interacting protein
Association: protein-protein associations by co-occurrence of proteins in complexes recovered using IP-MS
Measurement: protein complex by immuno-precipitation followed by mass spectrometry

SIN3 transcription regulator family member A. The protein encoded by this gene is a transcriptional regulatory protein. It contains paired amphipathic helix (PAH) domains, which are important for protein-protein interactions and may mediate repression by the Mad-Max complex. [provided by RefSeq, Jul 2008] (NCBI Entrez Gene Database, 25942)

Genes (7):
- SAP130 (Sin3A associated protein 130)
- BRMS1 (BRMS1 transcriptional repressor and anoikis regulator)
- ARID4B (AT-rich interaction domain 4B)
- SUDS3 (SIN3A corepressor complex component SDS3)
- FOXK2 (forkhead box K2)
- ARID4A (AT-rich interaction domain 4A)
- FOXK1 (forkhead box K1)

Link: http://www.ncbi.nlm.nih.gov/gene/25942
